# neuronal ceroid lipofuscinosis 8 northern epilepsy variant

Organism: Xenopus tropicalis
Source: Alliance of Genome Resources disease annotations
Evidence codes: IEA electronic annotation

A neuronal ceroid lipofuscinosis that is characterized by onset at 5 to 10 years of age of epilepsy followed by progressive mental retardation and a mixed combination of 'granular,' 'curvilinear,' and 'fingerprint' profile lipopigment patterns and has material basis in a Finnish founder mutation in the CLN8 gene on chromosome 8p23.

Associated genes (1):
- cln8 (CLN8, transmembrane ER and ERGIC protein): implicated via orthology, IEA based on CLN8 (Hsa)

Identifier: DOID:0110724
Synonyms: EPMR; Northern epilepsy; Northern epilepsy syndrome; Northern epilepsy variant; northern epilepsy variant, neuronal ceroid lipofuscinosis, Northern epilepsy variant; progressive epilepsy-intellectual disability syndrome, Finnish type
Parent terms: is a autosomal recessive disease; is a neuronal ceroid lipofuscinosis
